# lamellipodium organization

Organism: Homo sapiens
Source: Gene Ontology annotations
Aspect: biological process
Evidence codes: IDA direct assay; IEA electronic annotation; ISS sequence or structural similarity

A process that is carried out at the cellular level which results in the assembly, arrangement of constituent parts, or disassembly of a lamellipodium. A lamellipodium is a thin sheetlike process extended by the leading edge of a crawling fibroblast; contains a dense meshwork of actin filaments.

Genes annotated directly (2):
- PHPT1 (phosphohistidine phosphatase 1): involved in, IDA PMID:27924678
- CTTN (cortactin): involved in, ISS; IEA

Further genes annotated to more specific terms (30):
- MYO9B (myosin IXB)
- SNX2 (sorting nexin 2)
- ABLIM3 (actin binding LIM protein family member 3)
- SPEF1 (sperm flagellar and cilia associated 1)
- SPATA13 (spermatogenesis associated 13)
- SNX1 (sorting nexin 1)
- CARMIL1 (capping protein regulator and myosin 1 linker 1)
- VCL (vinculin)
- WASF1 (WASP family member 1)
- CCDC88A (coiled-coil and HOOK domain protein 88A)
- RHOD (ras homolog family member D)
- DMTN (dematin actin binding protein)
- ARFIP2 (ARF interacting protein 2)
- ARHGEF4 (Rho guanine nucleotide exchange factor 4)
- PTPRO (protein tyrosine phosphatase receptor type O)
- ABLIM1 (actin binding LIM protein 1)
- SRGAP2 (SLIT-ROBO Rho GTPase activating protein 2)
- RAC1 (Rac family small GTPase 1)
- ARHGEF7 (Rho guanine nucleotide exchange factor 7)
- PARVB (parvin beta)
- KIT (KIT proto-oncogene, receptor tyrosine kinase)
- ARHGEF6 (Rac/Cdc42 guanine nucleotide exchange factor 6)
- S1PR1 (sphingosine-1-phosphate receptor 1)
- ITGB1 (integrin subunit beta 1)
- CDH13 (cadherin 13)
- GOLPH3 (golgi phosphoprotein 3)
- WHAMM (WASP homolog associated with actin, golgi membranes and microtubules)
- P2RY12 (purinergic receptor P2Y12)
- ABLIM2 (actin binding LIM protein family member 2)
- CYFIP1 (cytoplasmic FMR1 interacting protein 1)

Identifier: GO:0097581
Parent terms: is a plasma membrane bounded cell projection organization
Child terms with annotated genes: lamellipodium assembly (26); lamellipodium morphogenesis (5)
